Disease: radiculopathy
Species: Drosophila melanogaster
Database: Alliance of Genome Resources disease annotations
Description: A peripheral nervous system disease that is characterized by the pinching of a nerve root in the spine and has symptoms of pain, weakness, numbness and tingling.
Identifier: DOID:4306
Synonyms: cervical radiculopathies; Cervical Radiculopathy; Nerve Root Avulsion; nerve root avulsions; Nerve Root Compression; Nerve Root Compressions
Parent terms: is a peripheral nervous system disease
Evidence codes: IEA electronic annotation

Associated genes (1):
- Egfr (Epidermal growth factor receptor): marker via orthology, IEA based on Erbb4 (Rno)
